Organism: Homo sapiens
Source: Harmonizome dataset Reactome Pathways 2014
Set type: pathway

Genes (62):
- TAF4B (TATA-box binding protein associated factor 4b)
- SUPT4H1 (SPT4 homolog, DSIF elongation factor subunit)
- POLR2G (RNA polymerase II subunit G)
- ELOC (elongin C)
- POLR2J (RNA polymerase II subunit J)
- GTF2A1 (general transcription factor IIA subunit 1)
- NELFE (negative elongation factor complex member E)
- GTF2B (general transcription factor IIB)
- TAF13 (TATA-box binding protein associated factor 13)
- POLR2H (RNA polymerase II, I and III subunit H)
- POLR2D (RNA polymerase II subunit D)
- ELOB (elongin B)
- GTF2A2 (general transcription factor IIA subunit 2)
- CCNT1 (cyclin T1)
- TAF11 (TATA-box binding protein associated factor 11)
- ELL (elongation factor for RNA polymerase II)
- TAF6 (TATA-box binding protein associated factor 6)
- POLR2K (RNA polymerase II, I and III subunit K)
- GTF2F1 (general transcription factor IIF subunit 1)
- CCNT2 (cyclin T2)
- TAF5 (TATA-box binding protein associated factor 5)
- NELFCD (negative elongation factor complex member C/D)
- GTF2H1 (general transcription factor IIH subunit 1)
- SUPT5H (SPT5 homolog, DSIF elongation factor subunit)
- TAF4 (TATA-box binding protein associated factor 4)
- CCNH (cyclin H)
- GTF2H2 (general transcription factor IIH subunit 2)
- TAF2 (TATA-box binding protein associated factor 2)
- CDK9 (cyclin dependent kinase 9)
- POLR2B (RNA polymerase II subunit B)
- SUPT16H (SPT16 homolog, facilitates chromatin remodeling subunit)
- NELFB (negative elongation factor complex member B)
- TAF1 (TATA-box binding protein associated factor 1)
- POLR2E (RNA polymerase II, I and III subunit E)
- TAF10 (TATA-box binding protein associated factor 10)
- POLR2A (RNA polymerase II subunit A)
- TCEA1 (transcription elongation factor A1)
- NELFA (negative elongation factor complex member A)
- GTF2E2 (general transcription factor IIE subunit 2)
- TAF9B (TATA-box binding protein associated factor 9b)
- CTDP1 (CTD phosphatase 1)
- NCBP1 (nuclear cap binding protein subunit 1)
- GTF2E1 (general transcription factor IIE subunit 1)
- GTF2H3 (general transcription factor IIH subunit 3)
- TAF3 (TATA-box binding protein associated factor 3)
- NCBP2 (nuclear cap binding protein subunit 2)
- TAF9 (TATA-box binding protein associated factor 9)
- POLR2L (RNA polymerase II, I and III subunit L)
- TAF12 (TATA-box binding protein associated factor 12)
- POLR2C (RNA polymerase II subunit C)
- ELOA (elongin A)
- GTF2F2 (general transcription factor IIF subunit 2)
- SSRP1 (structure specific recognition protein 1)
- TAF1L (TATA-box binding protein associated factor 1 like)
- POLR2I (RNA polymerase II subunit I)
- ERCC3 (ERCC excision repair 3, TFIIH core complex helicase subunit)
- CDK7 (cyclin dependent kinase 7)
- POLR2F (RNA polymerase II, I and III subunit F)
- ERCC2 (ERCC excision repair 2, TFIIH core complex helicase subunit)
- MNAT1 (MNAT1 component of CDK activating kinase)
- TBP (TATA-box binding protein)
- GTF2H4 (general transcription factor IIH subunit 4)

Gene list: RNA Polymerase II Pre-transcription Events
Link: http://www.reactome.org/PathwayBrowser/#/R-HSA-674695
